# Dysesthesia

Organism: Homo sapiens
Source: Harmonizome dataset DisGeNET Gene-Phenotype Associations
Set type: phenotype
Association: gene-phenotype associations curated from genetic association studies
Measurement: genetic association by data aggregation from genome-wide association and other genetic association studies

Abnormal sensations with no apparent physical cause that are painful or unpleasant. (Human Phenotype Ontology, HP_0012534)

Genes (22):
- RELA (RELA proto-oncogene, NF-kB subunit)
- KCNQ3 (potassium voltage-gated channel subfamily Q member 3)
- ZFTA (zinc finger translocation associated)
- METTL4 (methyltransferase 4, N6-adenosine)
- SCN8A (sodium voltage-gated channel alpha subunit 8)
- SCN2A (sodium voltage-gated channel alpha subunit 2)
- FMR1 (fragile X messenger ribonucleoprotein 1)
- SRPX2 (sushi repeat containing protein X-linked 2)
- ZPLD1 (zona pellucida like domain containing 1)
- GABRG2 (gamma-aminobutyric acid type A receptor subunit gamma2)
- INS (insulin)
- KCNQ2 (potassium voltage-gated channel subfamily Q member 2)
- PRNP (prion protein (Kanno blood group))
- NLRP3 (NLR family pyrin domain containing 3)
- GRIN2A (glutamate ionotropic receptor NMDA type subunit 2A)
- NLRC4 (NLR family CARD domain containing 4)
- DKK1 (dickkopf Wnt signaling pathway inhibitor 1)
- SCN4A (sodium voltage-gated channel alpha subunit 4)
- PRRT2 (proline rich transmembrane protein 2)
- SPTLC2 (serine palmitoyltransferase long chain base subunit 2)
- ARID1B (AT-rich interaction domain 1B)
- PMP22 (peripheral myelin protein 22)

Link: https://www.disgenet.org/browser/0/1/0/C0392699
